Organism: Mus musculus
Source: miEAA, GO Annotations indirect mature

microRNAs (9):
mmu-miR-34c-5p, mmu-miR-139-5p, mmu-miR-125b-1-3p, mmu-miR-146a-5p, mmu-miR-34a-5p, mmu-miR-34a-3p, mmu-miR-146b-5p, mmu-miR-146a-3p, mmu-miR-380-3p

microRNA set: atrioventricular node development (GO:0003162)
